Organism: Homo sapiens
Source: Harmonizome dataset Phosphosite Textmining Biological Term Annotations
Set type: biological term
Association: protein-biological term associations by occurrence of biological term in abstracts of publications describing phosphosite on protein
Measurement: association by text-mining

Genes (309):
ACACA, ACACB, ACLY, ADD2, AKT1, ANKRD28, APBB1, APC, APP, AQP2, ARHGAP31, ASS1, ATM, ATP5F1B, ATP5PD, ATXN3, AXIN1, BAD, BAX, BCAM, BCL2, BCL2L1, BCL2L12, BCL3, BCLAF1,
BMAL1, BORA, CABYR, CAD, CALM1, CAMK2A, CAMK2D, CAMK2G, CANX, CAV1, CCND1, CCND2, CCND3, CCNE1, CDC25A, CDH1, CDK1, CDKN1A, CDKN1B, CEBPA, CEBPB, CERT1, CFL1, CHEK1, CHEK2,
CHUK, CIITA, CLASP2, CLOCK, CPLX2, CREB1, CRMP1, CRTC2, CRY2, CRYAB, CTNNB1, CTNND1, CTNND2, CTPS1, CYCS, DAB1, DCX, DISC1, DLG4, DNM1, DNM1L, DPM1, DPYSL2, DPYSL3, DROSHA,
E2F1, EEF2, EEF2K, EGFR, EIF2AK2, EIF2B5, EIF2S1, ELK1, ENOSF1, EPOR, ESR1, ETS1, ETS2, EZR, FASN, FBXO4, FLT1, FOXO1, FOXO3, FOXO4, FRAT1, FXYD1, G3BP1, GAP43, GCH1,
GCM1, GPHN, GRIN1, GRIN2B, GSK3A, GSK3B, GUCY1A1, GUCY1B1, GYS1, GYS2, H1-5, H2AX, H2BC3, H3C1, HDAC4, HDAC6, HNF4A, HNRNPA1, HNRNPD, HRAS, HSF1, HSP90AA1, HSP90AB1, HSPA1A, HSPB1,
HTR1B, IKBKB, IL33R, ILK, INSR, IRF3, IRS1, IRS2, ISYNA1, ITGB4, JAK1, JAK2, JUN, JUNB, KAT5, KDR, KLC2, KLF5, KRT18, LCK, LIPE, LPCAT1, LRP1, LRP2, LRP6,
MACF1, MAFA, MAP1B, MAP2, MAP2K1, MAP2K2, MAP3K11, MAP3K5, MAPK1, MAPK14, MAPK3, MAPK7, MAPK8, MAPK9, MAPKAPK2, MAPT, MARCKS, MARK2, MBP, MCL1, MDM2, MEF2A, MEF2D, MET, MITF,
MSN, MT-CO2, MTOR, MUC1, MYB, MYBPC3, MYC, MYCL, MYLK, MYOCD, NACA, NDRG1, NEFH, NEFM, NEU3, NEUROG2, NFATC1, NFATC2, NFE2L1, NFE2L2, NFKB1, NFKB2, NFKBIA, NOS1, NOS2,
NOS3, NR1D1, NR3C1, NTRK1, NTRK2, PAX3, PDGFRB, PDLIM2, PDPK1, PDX1, PGAM1, PGR, PHLPP1, PIAS1, PIK3R1, PKD2, PLCB3, PLCG1, PLK1, PLN, POLR2A, PPARG, PPP1CA, PPP1R12A, PPP1R16B,
PPP1R2, PPP1R2B, PPP1R3A, PPP1R3B, PPP1R3C, PPP1R3F, PPP2CA, PRKAA1, PRKAA2, PRKAB1, PRKAB2, PRKACA, PRKCA, PRKCB, PRKCZ, PRKG1, PSEN1, PTEN, PTGES3, PTK2, PTS, PTTG1, PXN, PYGB, RAD50,
RAP1GAP, RASSF1, RB1, RCAN1, RDX, RELA, RELB, ROR2, RPS6, RPS6KA1, RPS6KB1, SASH3, SCN4A, SFPQ, SGK1, SH2B2, SIK1, SIK2, SLC6A4, SLC9A1, SMAD1, SMAD2, SMARCD3, SNAI1, SNAI2,
SNCAIP, SOCS3, SOX9, SP1, SPAG5, SRC, SREBF1, SREBF2, SRF, SSH2, STAT1, STAT3, STK11, STK38, STMN3, SUFU, SYK, SYN1, TBC1D4, TBK1, TBX21, TBXA2R, TFCP2, TNKS, TNNI3,
TOP2A, TP53, TSC2, TYMS, USF1, VASP, VHL, ZBED3, ZC3HAV1

Set: synthase
